Organism: Mus musculus
Source: Mouse Genome Informatics, Mammalian Phenotype annotations of single-gene genotypes

Genes whose perturbation gives this phenotype (7):
- Kcnk5 (potassium channel, subfamily K, member 5): Kcnk5<Gt(pGT1.8TM)1Gray>/Kcnk5<Gt(pGT1.8TM)1Gray> PMID:15141089
- Slc23a1 (solute carrier family 23 (nucleobase transporters), member 1): Slc23a1<tm1Mlev>/Slc23a1<tm1Mlev> PMID:20200446
- Agt (angiotensinogen): Agt<tm1Ii>/Agt<tm1Ii> PMID:9507206
- Crim1 (cysteine rich transmembrane BMP regulator 1): Crim1<Gt(KST264)Byg>/Crim1<Gt(KST264)Byg> PMID:22488641
- Slc14a1 (solute carrier family 14 (urea transporter), member 1): Slc14a1<tm1Ask>/Slc14a1<tm1Ask> PMID:21849488
- Guca2b (guanylate cyclase activator 2b): Guca2b<tm1Lorz>/Guca2b<tm1Lorz> PMID:14561709
- Slc5a2 (solute carrier family 5 (sodium/glucose cotransporter), member 2): Slc5a2<tm1Lex>/Slc5a2<tm1Lex> PMID:20616166

Further genes annotated to more specific terms (20):
- Adcy6 (adenylate cyclase 6)
- Adm (adrenomedullin)
- Agxt (alanine-glyoxylate aminotransferase)
- Aprt (adenine phosphoribosyl transferase)
- Arhgdia (Rho GDP dissociation inhibitor alpha)
- Asl (argininosuccinate lyase)
- Braf (B-Raf proto-oncogene, serine/threonine kinase)
- Col4a4 (collagen, type IV, alpha 4)
- Hnf1a (HNF1 homeobox A)
- Hp (haptoglobin)
- Lepr (leptin receptor)
- Lin7c (lin-7 homolog C, crumbs cell polarity complex component)
- Mas1 (MAS1 proto-oncogene, G protein-coupled receptor)
- Pik3c2a (phosphatidylinositol-4-phosphate 3-kinase catalytic subunit type 2 alpha)
- Slc12a1 (solute carrier family 12, member 1)
- Slc4a1 (solute carrier family 4 (anion exchanger), member 1)
- Tnfaip2 (tumor necrosis factor, alpha-induced protein 2)
- Umod (uromodulin)
- Vav2 (vav guanine nucleotide exchange factor 2)
- Vav3 (vav guanine nucleotide exchange factor 3)

Phenotype: abnormal renal filtration rate
altered ability of the kidneys to remove substances from the plasma for excretion in a specific period of time
Identifier: MP:0005556
Synonyms: abnormal kidney clearance; abnormal renal clearance
Parent terms: is a abnormal renal filtration
Child terms with annotated genes: increased creatinine clearance (4); decreased creatinine clearance (18)
